GFI1 (growth factor independent 1 transcriptional repressor)
Homo sapiens, ChEA3 tissue library, hematopoietic

Content: genes co-expressed with the factor in samples of this tissue

Co-expressed genes (300):
CSHL1, CSH2, GH2, CSH1, PGAM1P2, RPL23AP68, AC006499.1, RP11-282M24.1, APC2, IGHJ2, GTF2IRD1P1, RP11-561C5.7, MICB, AC009506.2, HEXIM2, SH3TC1, ITSN2, HNRNPLP1, RESF1, RP11-295B17.6, RP11-554D15.2, CTA-246H3.11, SSX2IP, MTCO1P54, ASLP1,
TIMM22, HMGCS2, AHCTF1, OSBPL9P1, SAAL1, ASCL3, CA15P2, SPANXN3, PRAMEF10, VN1R92P, LMAN1L, USP9YP27, CPXCR1, IGHVIII-67-2, CYCSP8, OR10J7P, TUBB8P5, RP11-93K22.7, AC006133.7, CT476828.1, CT476828.10, CT476828.12, CT476828.13, CT476828.14, CT476828.16,
CT476828.17, CT476828.18, CT476828.19, CT476828.2, CT476828.23, CT476828.24, CT476828.25, CT476828.3, CT476828.4, CT476828.6, CT476828.9, RP11-272G22.1, PGAM1P9, CST11, SPRY1, SLC4A1APP1, OR2M7, SLC20A1P1, RAB28P3, DPP3P1, RP11-56P9.8, FSHB, RP11-7G12.2, DUX4L8, EEF1A1P40,
PNLIP, MTND4P31, AQP12A, VN1R34P, H2AB3, RP11-118M12.1, SSU72L4, SOX3, RP11-795A2.3, RP13-26D14.2, RP11-305A4.5, OR4D10, ADAM3B, TAS2R2, OR11K2P, C11orf16, FAM166AP9, OR1F2P, MTHFR, MBD3L4, CHMP7, TRBV25OR9-2, RP11-432M8.8, RP11-81M19.3, SLC9B1P3,
SLC22A7, PDE6D, RP11-852E15.1, DUX4L20, DUX4L22, DUX4L23, DUX4L24, DUX4L25, CH507-236L23.5, CLUHP5, RP11-275N1.3, HNRNPCP9, CCDC177, C2CD4D, PSMC1P3, RAG1, PSMC1P8, KRT19P2, BTK, PLK5, RP11-64D22.5, DBX2, HLX, KCNJ13, CH507-9B2.9,
MTCYBP31, YBX1P5, SH2D4B, SIMC1, IGHD2-15, AQP12B, RP11-506H20.2, PPATP2, PDXDC1, MBD3L3, ORAI2, GMPSP1, TRIM51DP, HNRNPDLP4, OR4U1P, RP11-809H16.3, OR10H3, CICP11, RP11-707M1.7, AC007742.3, ELOCP26, HM190170.1, MTND5P18, TMEM139, RP11-572M11.2,
RP11-404F10.6, POLR2J4, TRIM64DP, SPTLC1P3, CLEC9A, RPS2P25, MAP4K5, NF1P12, RP11-62H7.3, SCML2P1, RP11-294C11.3, HHIP, STIP1P3, RP11-723O4.3, HAL, OR7E129P, CTD-2355J17.2, SDR9C7, PCBP3, CD9, RP11-520H14.1, NOP14, ANHX, CPT1B, GAPDHP41,
RP11-748L13.7, AC133141.1, RP11-316E14.2, RP3-432I18.1, P4HB, NCLN, CDC37, TMEM202, CEBPE, EBLN1, ALG5, ELOCP22, SH2B1, HSPA8P18, RPL36AP35, LETM1P2, SLC75A1, HOXD3, EGFEM1P, TM9SF4, PRSS38, IFNA13, HNRNPL, PGAM1P3, SOAT2,
RP11-130N24.2, HDHD3, RP5-837M10.1, EEF1A1P15, LMX1A, ZDBF2, OCSTAMP, HOOK3, RAB44, UQCRC2, FUT4, ZDHHC17, SRGN, ACIN1, FAM180B, MAN2B1, TIMM17BP1, ARID4A, FAM107B, UQCRC2P1, NCBP3, RP3-431A14.4, PPP6R1, PABPC1P12, DGKZ,
OTUD1, AZU1, SLMAP, KLF13, EMB, DPP8, GRK2, AP5B1, ZNF211, OR7E23P, CDY5P, CDY9P, ATF7IP, ADCY4, CLEC11A, KARS1P1, UCN2, PLPPR3, OSBPL5, RP11-557J10.3, ACTR5, KCNAB2, ZNF840P, CLTCL1, LRRTM1,
CSPG4P13, PPIAP14, RP11-395C3.1, OR11A1, PSMD8P1, GOLGA8N, RNF7, CLCN7, BTNL8, AC125238.2, DDIT3, SLC38A10, RAB3IP, PAX2, HOMER2P2, RP11-676M6.1, RP4-641G12.4, NPY, RP4-609E1.2, AC130360.8, RPL22, SMLR1, CST7, HOOK2, LRRC45,
AKT1, ODF1, CORO2A, SYMPK, CFD, NCF4, BLTP2, DENND3, PIWIL4, SUN2, CITED2, AP000593.5, FRMD3, RPL23AP73, CYBA, HSF1, INPPL1, DOT1L, AP000357.4, RP4-801G22.3, CPLX4, OR4K14, PRRT4, SLC25A41, RP11-438P9.2
